Organism: Homo sapiens
Source: Harmonizome dataset HPO Gene-Disease Associations
Set type: phenotype
Association: gene-phenotype associations by mapping disease genes to disease phenotypes
Measurement: association by data aggregation

Genes (234):
CRELD1, MT-TW, ACVRL1, BMPR2, SCNN1B, FANCI, MT-ND4, BRCA2, KMT2D, HLA-B, GJA1, MT-ND6, SLC20A2, COL1A1, RPS19, TLR4, NOD2, WASHC5, MYLK, HDAC4, RNU4ATAC, AMER1, MT-TS2, GAA, TP53,
MT-TL1, TGFB2, BRIP1, ADA2, ABCA1, KDM6A, GLA, CEP57, FGFR2, SMARCAL1, ATP7A, EPOR, KCNJ5, LIPC, JAK2, SDHD, GATA6, PIK3R2, TGFBR1, PALB2, MYH11, SLC2A10, FANCD2, ACTG1, SDHB,
FANCF, COL5A2, SRCAP, FANCL, FANCM, BEST1, BUB3, COMT, BCR, SERPIND1, MT-ND5, ZMPSTE24, TAB2, BAZ1B, HGD, LMNA, GNAQ, GATA4, ENPP1, KIF1B, MT-CO1, MAPK1, SCNN1G, TBL2, PRPF3,
BSCL2, ABCD4, TET2, CYP27A1, NT5E, WT1, ARVCF, C4A, FANCC, KANSL1, HOXA1, FLNB, FBN2, TBX5, FBLN5, PTEN, LCAT, BRAF, PRKG1, DHCR7, STAT4, EFEMP2, IL12B, LHX1, HTRA1,
HNF1B, PLOD3, CREBBP, FOS, ABCG8, GABRD, MYD88, ABCC6, FOXF1, CAV1, ADK, IDUA, SH2B3, MKS1, PRPS1, CRKL, FBN1, PRDM16, SMAD6, CHD7, NKX2-5, APOA1, IL12RB2, THPO, ABCG5,
SMAD4, GBA1, ELN, RET, ACTB, CST3, RFC2, AKT2, MT-CO2, CTLA4, APOE, ENG, AGPAT2, RAD51C, FANCG, TBX1, HRAS, SLX4, HIRA, TBX20, IL23R, CCDC22, C12orf57, DIS3L2, VHL,
IKBKG, TNXB, SMAD3, ACTA2, GTF2IRD1, SKI, CHRNG, KRAS, ERCC4, COL5A1, FANCB, PTCH1, BUB1B, SLC19A2, PKD1, CALR, GLI3, TGFBR2, GTF2I, CLIP2, PIK3CA, HLA-DPB1, MT-TH, FANCE, FANCA,
PCNT, RAF1, PTPN11, ACVR2B, MYH7, B3GAT3, DSE, LEMD3, COL4A1, GDF2, MT-TS1, LPL, SEMA3E, STRA6, SNAP29, UFD1, MT-ND1, COL3A1, UBE3B, PRKAR1A, MT-CO3, ROR2, HCCS, GLB1, FMR1,
GUCY1A1, JAG1, PLOD1, TALDO1, MT-TQ, KCNAB2, NR2F2, IL10, MEFV, PRTN3, GCDH, AGXT, TNFRSF1A, GP1BB, MT-TF, NF1, EHMT1, APOB, LIMK1, MLX, PPARG, PTPN22, BUB1, FLNA, APP,
WRN, CBS, RBM8A, TREX1, MYH9, MPL, CHST14, NOTCH3, MED12

Gene list: abnormality of the systemic arterial tree
An abnormality of the systemic arterial tree, which consists of the aorta and other systemic arteries. (Human Phenotype Ontology, HP_0011004)
Link: http://compbio.charite.de/hpoweb/showterm?id=HP:0011004
